# Rhabditida Infections

Organism: Homo sapiens
Source: Enrichr library Rare Diseases AutoRIF ARCHS4 Predictions
Set type: genes associated with a disease
Resource: https://amp.pharm.mssm.edu/geneshot/

Genes (200):
ABTB1, ACAA1, ACSL1, ADAM8, ADGRE2, ADGRE5, ANXA11, AOAH, AP5B1, APBB1IP, APOBR, AQP9, ARAP1, ARG1, ARHGAP25, ARHGAP27, ARHGAP30, ARHGAP4, ARHGAP45, ARHGAP9, ARHGEF1, ARRB2, BCL3, BCL6, C1RL,
C2, C5AR1, CCR1, CD300LB, CD302, CD4, CD53, CEACAM3, CEBPB, CFP, CHST15, CORO1A, CPPED1, CSF2RB, CSK, CTDSP1, CTSS, CTSZ, CYBA, CYP4F3, CYTH1, CYTH4, DHX58, DOK3, DPEP2,
EFHD2, EHBP1L1, EHD1, ELF4, ELL, EVI2B, FCGRT, FGR, FMNL1, FPR1, FURIN, GBP2, GLT1D1, GMIP, GNAI2, GPSM3, GRK2, GRN, HCK, HCLS1, HLA-A, HLA-B, HLA-C, HLA-E, ICAM3,
IFNGR2, IL10RA, IL13RA1, IL17RA, IL4R, IL6R, IRF1, ISY1-RAB43, ITGAX, ITM2B, KLF13, LAPTM5, LCP1, LCP2, LGALS9, LILRA6, LILRB2, LILRB3, LITAF, LRG1, LRP10, LRRC25, LSP1, LYN, MAN2B1,
MAP3K3, MAPKAPK2, MGAT1, MPEG1, MX2, MYD88, MYO1F, MYO1G, MYO9B, NADK, NBEAL2, NCF1, NCF1B, NCF1C, NCF2, NCF4, NFAM1, NFKB2, NINJ1, NLRC5, NOD2, NPL, NUCB1, OGFR, OSCAR,
P2RY13, PARP10, PARVG, PIK3AP1, PIK3CD, PIK3R5, PILRA, PLCB2, PLEKHO2, PPM1M, PPP1R18, PRKCD, PSAP, PTAFR, PTPN6, R3HDM4, RAPGEF1, RASSF5, RELB, RHOG, RIN3, RNF149, RNF19B, RP5-966M1.6, RPS6KA1,
RXRA, SBNO2, SECTM1, SELPLG, SH3BP1, SHKBP1, SIGLEC5, SIGLEC9, SIPA1, SIRPA, SIRPB1, SLC15A3, SMAP2, SPI1, SQOR, STAT6, STK40, STX11, STXBP2, SUN2, TAP1, TBC1D2B, TBXAS1, TCIRG1, TFEB,
TGFB1, TGOLN2, THEMIS2, TLN1, TLR2, TLR8, TMBIM1, TMEM127, TNFAIP2, TNFRSF10C, TNFRSF14, TNFRSF1A, TNFRSF1B, TNIP1, TOM1, TRAPPC14, TRIM25, TYK2, TYMP, UNC93B1, VASP, VSIR, WAS, WIPF1, ZDHHC18
